B cell, Intestine, Invasive adenocarcinoma
Mus musculus, CellMarker 2.0

Cell Ontology: CL:0000236
Papers: Tumor-initiating stem cell shapes its microenvironment into an immunosuppressive barrier and pro-tumorigenic niche. Cell reports 2021 (PMID 34496236)
Tissue: Intestine
Condition: Invasive adenocarcinoma

Marker genes (1):
- Ebf1 (early B cell factor 1): experiment (PMID 34496236)
